Gene set: PMC2938833__F2
Species: Homo sapiens
Database: Harmonizome dataset PFOCR Pathway Figure Associations 2023
Description: Actin-cytoskeleton signaling pathway and the candidate genes involved in colorectal cancer progression in patients with ulcerative colitis (Pathway Figure Optical Character Recognition, )
Study: PMC2938833
Link: https://pfocr.wikipathways.org/figures/PMC2938833__F2.html
Set type: pathway

Genes (10):
- RHOA (ras homolog family member A)
- ARHGEF12 (Rho guanine nucleotide exchange factor 12)
- BAIAP2 (BAR/IMD domain containing adaptor protein 2)
- ARHGEF1 (Rho guanine nucleotide exchange factor 1)
- ABI2 (abl interactor 2)
- LBP (lipopolysaccharide binding protein)
- GRB2 (growth factor receptor bound protein 2)
- F2 (coagulation factor II, thrombin)
- EGF (epidermal growth factor)
- CD14 (CD14 molecule)
